Organism: Homo sapiens
Source: Enrichr library GO Biological Process 2026
Set type: genes annotated to a Gene Ontology biological process
Resource: http://www.geneontology.org/

Genes (9):
- CCL3 (C-C motif chemokine ligand 3)
- CCR5 (C-C motif chemokine receptor 5)
- NOL3 (nucleolar protein 3)
- RYR1 (ryanodine receptor 1)
- RYR2 (ryanodine receptor 2)
- RYR3 (ryanodine receptor 3)
- TMEM38A (transmembrane protein 38A)
- TMEM38B (transmembrane protein 38B)
- TRDN (triadin)

Gene list: Release of Sequestered Calcium Ion Into Cytosol by Sarcoplasmic Reticulum (GO:0014808)
